Organism: Homo sapiens
Source: MSigDB 2026.2.Hs, GO biological process

Members (26):
ACSL1, ACSL4, ACSL5, AKT1, AKT2, AVPR1B, CYP4A11, CYP4F2, EDN1, EPRS1, FABP3, FIS1, IL1B, IRS2, MIF, NTSR1, OXT, P2RX4, PLA2G10, PLA2R1, PPARA, REPIN1, SYK, THBS1, TNFRSF11A,
TNFSF11

Set: GOBP_REGULATION_OF_FATTY_ACID_TRANSPORT
regulation of fatty acid transport
Exact source: GO:2000191
